DrugBank Drug Targets
Organism: Homo sapiens
Source: Harmonizome
Sets of proteins targeted by drugs by manual literature curation

3,7,3',4'-TETRAHYDROXYFLAVONE: CDK6
Diphenylpyraline: HRH1, SLC6A3
Ginseng: AHR, IL6, PTGS2
Amylamine: PRSS1
Bosentan: ABCB11, CYP2C9, EDNRA, EDNRB
Peginterferon alfa-2a: IFNAR1, IFNAR2
LY249543: MTHFD1
GFT505: PPARA, PPARD, PPARG
Ipilimumab: CTLA4
Balanol Analog 8: PRKACA
Naltrexone: OPRD1, OPRK1, OPRM1, SIGMAR1, UGT1A1
  An organic heteropentacyclic compound that is 4,5-epoxymorphinan-6-one substituted by a cyclopropylmethyl group at position 17 and hydroxy groups at positions 3 and 14. A mu-opioid receptor antagonist, it is used to treat alcohol dependence. (Chemical Entities of Biological Interest Ontology, CHEBI_7465)
6-Chloro-2-(2-Hydroxy-Biphenyl-3-Yl)-1h-Indole-5-Carboxamidine: F2, HPN, PLAU, PRSS1
Everolimus: MTOR
N-[O-Phosphono-Pyridoxyl]-Isoleucine: BCAT2
Al7089a: CA2
Dimethylthiambutene: OPRD1, OPRM1
  N,N-Dimethylbut-3-en-2-amine in which each of the hydrogens at position 4 is substituted by a 2-thienyl group. An opioid analgesic drug, it is controlled under the UN Single Convention on Narcotic Drugs (1961), but is used in veterinary medicine, particularly in Japan. (Chemical Entities of Biological Interest Ontology, CHEBI_59781)
NXN-188: HTR1B, HTR1D, NOS1
CRA_10656: PRSS1
Banoxantrone: CYP1A1, CYP2B6, TOP2A
Cefoperazone: ALB, SLC22A11, SLC22A6, SLC22A7, SLC22A8
CA4P: TUBB
Xanthophyll: ALB
  A subclass of carotenoids consisting of the oxygenated carotenes. (Chemical Entities of Biological Interest Ontology, CHEBI_27325)
S-Ethylisothiourea: NOS2
Pentazocine: OPRK1, OPRM1, SIGMAR1
  A benzazocine that has formula C19H27NO. (Chemical Entities of Biological Interest Ontology, CHEBI_7982)
Rhodamine 6g: ABCC1
  A rhodamine 6G(1+) that has formula C28H31ClN2O3. (Chemical Entities of Biological Interest Ontology, CHEBI_52672)
Propantheline: CHRM1
[2(R,S)-2-Sulfanylheptanoyl]-Phe-Ala: MME
transdermal testosterone gel: SHBG
Sulfamethoxazole: ALB, NAT1, NAT2, PTGS1, UGT1A9
  An isoxazole (1,2-oxazole) compound having a methyl substituent at the 5-position and a 4-aminobenzenesulfonamido group at the 3-position. (Chemical Entities of Biological Interest Ontology, CHEBI_9332)
(2S)-1-(2,5-dimethylphenoxy)-3-morpholin-4-ylpropan-2-ol: BACE1
  A morpholine that has formula C15H23NO3. (Chemical Entities of Biological Interest Ontology, CHEBI_41617)
